Organism: Caenorhabditis elegans
Source: WormEnrichr library Phenotypes WormBase 2018
Set type: genes associated with a phenotype

Genes (29):
- arf-1 (ADP-ribosylation factor 1-like 2)
- atp-4 (ATP synthase-coupling factor 6, mitochondrial)
- copd-1 (putative coatomer subunit delta)
- csn-2 (COP9 signalosome complex subunit 2)
- dhc-1 (Dynein heavy chain, cytoplasmic)
- efr-3 (Protein EFR3 homolog)
- exos-9 (Exosome complex component RRP45)
- H10D12.2 (pseudo)
- hda-1 (Histone deacetylase 1)
- hrpr-1 (RRM domain-containing protein)
- ipgm-1 (2,3-bisphosphoglycerate-independent phosphoglycerate mutase)
- let-767 (Very-long-chain 3-oxooacyl-coA reductase let-767)
- lpd-7 (Pescadillo homolog)
- mpk-1 (Mitogen-activated protein kinase mpk-1)
- noca-1 (Non-centrosomal microtubule array protein 1)
- osgn-1 (FAD/NAD(P)-binding domain-containing protein;Oxidative stress induced growth inhibitor homolog osgn-1;Pyr_redox_2 domain-containing protein)
- pbs-5 (Proteasome subunit pbs-5)
- rnr-1 (Ribonucleoside-diphosphate reductase large subunit)
- rnr-2 (Ribonucleoside-diphosphate reductase small chain)
- rpl-14 (Large ribosomal subunit protein eL14)
- rpl-23 (Large ribosomal subunit protein uL14)
- rpn-1 (26S proteasome non-ATPase regulatory subunit 2)
- rpn-2 (26S proteasome non-ATPase regulatory subunit 1)
- rpn-3 (26S proteasome non-ATPase regulatory subunit 3)
- rrsr-1 (Ribosome biogenesis regulatory protein homolog)
- tba-1 (Tubulin alpha chain)
- tbg-1 (Tubulin gamma chain)
- unc-45 (UNC-45/Cro1/She4 central domain-containing protein)
- vha-12 (V-type proton ATPase subunit B 1)

Set: giant oocytes WBPhenotype:0000405
